Set: GOBP_VENTRICULAR_SEPTUM_MORPHOGENESIS
Species: Homo sapiens
Database: MSigDB 2026.2.Hs, GO biological process
Description: ventricular septum morphogenesis
Exact source: GO:0060412

Members (34):
SOX4 RBPJ NOG BMP4 CITED2 SLIT2 ROBO1 HEY1 HEY2 APLNR SMAD4 BMPR2 ZFPM2 ADAMTS19 SLIT3 HES1 NOTCH1 TGFB2 TGFBR1 BMPR1A SMAD7 TGFBR2 NKX2-5 PROX1 ID2
SOX11 ZFPM1 ROBO2 HEYL TGFBR3 FGFR2 NOS3 MIR1-1 ACVR1
